mitochondrial complex IV deficiency nuclear type 16
Drosophila melanogaster, Alliance of Genome Resources disease annotations

A COX deficiency, benign infantile mitochondrial myopathy that has material basis in homozygous mutation in the COX4I1 gene on chromosome 16q24.1.

Identifier: DOID:0070501
Synonyms: COX4I1-RELATED CONDITION; MC4DN16
Parent terms: is a autosomal recessive disease; is a COX deficiency, benign infantile mitochondrial myopathy
Evidence codes: IEA electronic annotation

Associated genes (1):
- COX4L (Cytochrome c oxidase subunit 4-like): implicated via orthology, IEA based on COX4I1 (Hsa)
